MP_ABNORMAL_CIRCADIAN_SLEEP_WAKE_CYCLE
Mus musculus, MSigDB 2026.2.Mm, Mammalian Phenotype Ontology

any anomaly in the cycle from wakefulness through an orderly succession of sleep states and stages that occurs on an approximately 24 hour rhythm

Exact source: MP:0020478

Members (12):
Bmal1, Clock, Gria2, Meis1, Nos2, Npsr1, Per1, Per2, Qrfp, Sik3, Slc2a1, Tfap2b
